Organism: Homo sapiens
Source: Enrichr library HMDB Metabolites
Set type: enzymes and proteins linked to a metabolite
Resource: http://www.hmdb.ca/downloads

Genes (11):
PECR, ECI2, ACOX3, ACAA2, ACADM, EHHADH, ACOX1, ECHS1, ACADL, HADHA, ECI1

Gene set: C33H56N7O17P3S (HMDB03712)
